Gene set: BC-3
Species: Homo sapiens
Database: Harmonizome dataset Sanger Dependency Map Cancer Cell Line Proteomics
Link: https://cellmodelpassports.sanger.ac.uk/passports/SIDM00895
Set type: cell line
Association: gene-cell line associations by differential expression of genes across cell lines
Measurement: protein expression by mass spectrometry

Higher abundance (100):
- ACADM (acyl-CoA dehydrogenase medium chain)
- AGA (aspartylglucosaminidase)
- AKAP12 (A-kinase anchoring protein 12)
- AKR1A1 (aldo-keto reductase family 1 member A1)
- ALAD (aminolevulinate dehydratase)
- ANKZF1 (ankyrin repeat and zinc finger peptidyl tRNA hydrolase 1)
- APC2 (APC regulator of Wnt signaling pathway 2)
- ARL6IP5 (ARF like GTPase 6 interacting protein 5)
- ATOX1 (antioxidant 1 copper chaperone)
- ATP13A1 (ATPase 13A1)
- ATP6V0A2 (ATPase H+ transporting V0 subunit a2)
- CALR (calreticulin)
- CAMKV (CaM kinase like vesicle associated)
- CAPS (calcyphosine)
- CASP1 (caspase 1)
- CASP3 (caspase 3)
- CASP6 (caspase 6)
- CASP7 (caspase 7)
- CBL (Cbl proto-oncogene)
- CCDC126 (coiled-coil domain containing 126)
- CCDC25 (coiled-coil domain containing 25)
- CD320 (CD320 molecule)
- CD58 (CD58 molecule)
- CLIC5 (CLIC family member 5)
- COPG2 (coat protein complex I subunit gamma 2)
- CPVL (carboxypeptidase vitellogenic like)
- CTSS (cathepsin S)
- CYB5R2 (cytochrome b5 reductase 2)
- DDA1 (DET1 and DDB1 associated 1)
- DNAH5 (dynein axonemal heavy chain 5)
- DNASE2 (deoxyribonuclease 2, lysosomal)
- DPP7 (dipeptidyl peptidase 7)
- EHD4 (EH domain containing 4)
- EOGT (EGF domain specific O-linked N-acetylglucosamine transferase)
- ERAP1 (endoplasmic reticulum aminopeptidase 1)
- ERP29 (endoplasmic reticulum protein 29)
- ESYT1 (extended synaptotagmin 1)
- FCF1 (FCF1 rRNA-processing protein)
- FERMT1 (FERM domain containing kindlin 1)
- FTO (FTO alpha-ketoglutarate dependent dioxygenase)
- GALK1 (galactokinase 1)
- GEMIN5 (gem nuclear organelle associated protein 5)
- GGH (gamma-glutamyl hydrolase)
- GSDMD (gasdermin D)
- GUSB (glucuronidase beta)
- HSPA4L (heat shock protein family A (Hsp70) member 4 like)
- HSPA8 (heat shock protein family A (Hsp70) member 8)
- IFI30 (IFI30 lysosomal thiol reductase)
- IRF9 (interferon regulatory factor 9)
- ISG20 (interferon stimulated exonuclease gene 20)
- KANK1 (KN motif and ankyrin repeat domains 1)
- LARP7 (La ribonucleoprotein 7, transcriptional regulator)
- LMAN2 (lectin, mannose binding 2)
- LOC100653005
- LOC105376797
- LONP2 (lon peptidase 2, peroxisomal)
- LTA4H (leukotriene A4 hydrolase)
- MAGEC1 (MAGE family member C1)
- MAN2B1 (mannosidase alpha class 2B member 1)
- MAT2B (methionine adenosyltransferase 2 non-catalytic beta subunit)
- MYCBP (MYC binding protein)
- MYDGF (myeloid derived growth factor)
- MYO5C (myosin VC)
- NAE1 (NEDD8 activating enzyme E1 subunit 1)
- NAPRT (nicotinate phosphoribosyltransferase)
- NFKB2 (nuclear factor kappa B subunit 2)
- NUB1 (negative regulator of ubiquitin like proteins 1)
- OSBP2 (oxysterol binding protein 2)
- OXR1 (oxidation resistance 1)
- PAGE5 (PAGE family member 5)
- PPID (peptidylprolyl isomerase D)
- PRKCSH (PRKCSH beta subunit of glucosidase II)
- PRPF31 (pre-mRNA processing factor 31)
- PSMB9 (proteasome 20S subunit beta 9)
- PSME2 (proteasome activator subunit 2)
- PTPRF (protein tyrosine phosphatase receptor type F)
- PYGL (glycogen phosphorylase L)
- RAB11B (RAB11B, member RAS oncogene family)
- RAD23A (RAD23 nucleotide excision repair protein A)
- RAI1 (retinoic acid induced 1)
- RNASET2 (ribonuclease T2)
- RNH1 (ribonuclease/angiogenin inhibitor 1)
- SART3 (spliceosome associated factor 3, U4/U6 recycling protein)
- SELPLG (selectin P ligand)
- SERPINB9 (serpin family B member 9)
- SRPK2 (SRSF protein kinase 2)
- STAT2 (signal transducer and activator of transcription 2)
- STAT6 (signal transducer and activator of transcription 6)
- SUB1 (SUB1 regulator of transcription)
- THOP1 (thimet oligopeptidase 1)
- TKFC (triokinase and FMN cyclase)
- TMUB1 (transmembrane and ubiquitin like domain containing 1)
- TNFAIP8 (TNF alpha induced protein 8)
- UBA3 (ubiquitin like modifier activating enzyme 3)
- UBL5 (ubiquitin like 5)
- VPS26B (VPS26 retromer complex component B)
- VTN (vitronectin)
- XPNPEP1 (X-prolyl aminopeptidase 1)
- YEATS4 (YEATS domain containing 4)
- ZRANB2 (zinc finger RANBP2-type containing 2)

Lower abundance (98):
ACBD6 AGPAT5 ARL8B ATG9A ATP2B1 BCORL1 BCS1L BRK1 C1orf174 CALD1 CLN6 CNOT11 COQ6 CTNND1 DAB2 DAGLB DEK DHX33 DHX8 DLST DPH1 DPYD ELL ERGIC1 ESF1
FANCA FAT1 FOXK1 FUBP3 GAMT GATAD2A GCSH GPX1 HELZ2 HMGN1 HPS6 IDH2 ISOC2 ITGA3 KAT7 LAMB1 LLGL1 LMNA LOXL4 LRRC59 MBOAT7 MCCC1 MFN2 MRPL21 MRPS15
MUC5B NARS2 NCALD NCF2 NDUFA10 NDUFA13 NDUFS2 NFRKB NID1 NUDT19 OAT PARD6B PDIA3 PICALM PINX1 PKP4 PMF1 PPP1R13L PSMB5 PTDSS2 PYCR1 QSOX1 RACGAP1 RANBP10 RBM4
RCN1 RNF7 SCAMP1 SERPINH1 SIRT1 SLC25A10 SLC25A11 SLC30A9 STAU1 STK3 STRIP2 TOMM5 TTC7A TYMS TYSND1 UNC119B VAT1 VKORC1L1 VMA21 VPS18 ZMPSTE24 ZWINT ZYX
